# L-aminoadipate-semialdehyde dehydrogenase [NAD(P)+] activity

Organism: Candida tropicalis MYA-3404
Source: Gene Ontology annotations
Aspect: molecular function
Evidence codes: IEA electronic annotation

Catalysis of the reaction: (S)-2-amino-6-oxohexanoate + NAD(P)+ + H2O = L-2-aminoadipate + NAD(P)H + 2 H+.

Genes annotated directly (1):
- CTRG_04682 (L-aminoadipate-semialdehyde dehydrogenase large subunit): enables, IEA

Identifier: GO:0004043
Synonyms: L-aminoadipate-semialdehyde dehydrogenase activity
Parent terms: is a aldehyde dehydrogenase [NAD(P)+] activity
